Recidivism
Homo sapiens, DisGeNET, all sources

UMLS: C0680458
Class: Mental or Behavioral Dysfunction

Score below 0.1, mostly text-mined (10):
FLT4, PKD2L1, AGRP, ACE, CCRL2, ARTN, EIF2AK1, CCHCR1, SAGE1, AHRR
